Relations of Homo sapiens PRSS27 in MSigDB transcription factor motif sets, through Pathway Commons

PRSS27 has its expression controlled by ATF3; ETS1; RXRB; SPI1; TEAD1.